Organism: Homo sapiens
Source: Harmonizome dataset GeneSigDB Published Gene Signatures
Set type: PubMedID
Association: gene-PubMedID associations by PubMedID of publication reporting gene signature
Measurement: association by data aggregation

Genes (46):
- ACSM2A (acyl-CoA synthetase medium chain family member 2A)
- ADGRB3 (adhesion G protein-coupled receptor B3)
- ADH4 (alcohol dehydrogenase 4 (class II), pi polypeptide)
- ALDOB (aldolase, fructose-bisphosphate B)
- APOH (apolipoprotein H)
- AQP4 (aquaporin 4)
- BBOX1 (gamma-butyrobetaine hydroxylase 1)
- BRD8 (bromodomain containing 8)
- CAMK2A (calcium/calmodulin dependent protein kinase II alpha)
- CARTPT (CART prepropeptide)
- CDH2 (cadherin 2)
- CDKN3 (cyclin dependent kinase inhibitor 3)
- CRB1 (crumbs cell polarity complex component 1)
- CXCL14 (C-X-C motif chemokine ligand 14)
- CXCL8 (C-X-C motif chemokine ligand 8)
- DDC (dopa decarboxylase)
- FGD2 (FYVE, RhoGEF and PH domain containing 2)
- GAGE12G (G antigen 12G)
- GATM (glycine amidinotransferase)
- GSTA2 (glutathione S-transferase alpha 2)
- GTF2A1L (general transcription factor IIA subunit 1 like)
- GTSF1L (gametocyte specific factor 1 like)
- JCHAIN (joining chain of multimeric IgA and IgM)
- LDHC (lactate dehydrogenase C)
- LTF (lactotransferrin)
- LYZ (lysozyme)
- MAGEA2 (MAGE family member A2)
- MAP3K2 (mitogen-activated protein kinase kinase kinase 2)
- PBK (PDZ binding kinase)
- PCK1 (phosphoenolpyruvate carboxykinase 1)
- PLCH1 (phospholipase C eta 1)
- PRM1 (protamine 1)
- PROM1 (prominin 1)
- PTGER3 (prostaglandin E receptor 3)
- SAA1 (serum amyloid A1)
- SLC46A2 (solute carrier family 46 member 2)
- SPATA22 (spermatogenesis associated 22)
- STMN2 (stathmin 2)
- TCP11 (t-complex 11)
- TEX29 (testis expressed 29)
- TLR1 (toll like receptor 1)
- TRIM36 (tripartite motif containing 36)
- TRIM42 (tripartite motif containing 42)
- TSACC (TSSK6 activating cochaperone)
- UGT2B10 (UDP glucuronosyltransferase family 2 member B10)
- WDR48 (WD repeat domain 48)

Gene set: 18398820-table1
Study: PMID:18398820
Link: http://genesigdb.org/genesigdb/signaturedetail.jsp?signatureId=18398820-table1
